microRNA set: chr17 2049908 2050380
Species: Homo sapiens
Database: miEAA, miRBase Cluster precursor

microRNAs (2):
hsa-mir-132 hsa-mir-212
